GOBP_POSITIVE_REGULATION_OF_FATTY_ACID_BIOSYNTHETIC_PROCESS
Mus musculus, MSigDB 2026.2.Mm, GO biological process

positive regulation of fatty acid biosynthetic process

Exact source: GO:0045723

Members (31):
Avp Plaa Hnf4a Edn1 Anxa1 Srebf1 Nr1h2 Mlxipl Pla2g3 Apoc2 Ptgs2 Elovl5 Avpr1a Agt Lpgat1 Nr1h3 Rgn Cd74 Apoa4 Sirt2 Kat2b Gpihbp1 Pla2g4a Abcd2 Edn2
Mid1ip1 Slc45a3 Il1b Abcd1 Apoa5 Mapk9
